# compound 32 [PMID: 30006177]

Organism: Homo sapiens
Source: Probes & Drugs

Targets (4):
- PARP15 (poly(ADP-ribose) polymerase family member 15): biochemical pActivity 5.48
- MAOB (monoamine oxidase B): biochemical pActivity 5.98
- PARP10 (poly(ADP-ribose) polymerase family member 10): inhibitor; biochemical pActivity 6.64; cellular pActivity 5.7
- PARP14 (poly(ADP-ribose) polymerase family member 14): biochemical pActivity 5.0
